# protopine

Organism: Homo sapiens
Source: DSigDB
Evidence: ChEMBL activity

Targets (3):
- CYP2C19 (cytochrome P450 family 2 subfamily C member 19): Potency 10000.0 nM
- CYP2D6 (cytochrome P450 family 2 subfamily D member 6 (gene/pseudogene)): Potency 50.1 nM
- KDM4E (lysine demethylase 4E): Potency 31622.8 nM
